PMC2858157__F8
Homo sapiens, Harmonizome dataset PFOCR Pathway Figure Associations 2024

Reconstruction of Gene Regulatory Modules in Cancer Cell Cycle by Multi-Source Data Integration (Pathway Figure Optical Character Recognition, )

Study: PMC2858157
Link: https://pfocr.wikipathways.org/figures/PMC2858157__F8.html
Set type: pathway
Association: protein-pathway associations extracted from figures in published literature
Measurement: association by literature curation

Genes (14):
- CASP3 (caspase 3)
- RANGAP1 (Ran GTPase activating protein 1)
- DDX11 (DEAD/H-box helicase 11)
- CDC16 (cell division cycle 16)
- EMP1 (epithelial membrane protein 1)
- E2F1 (E2F transcription factor 1)
- CDC6 (cell division cycle 6)
- E2F2 (E2F transcription factor 2)
- HDAC3 (histone deacetylase 3)
- CLSPN (claspin)
- AURKA (aurora kinase A)
- PRIM2 (DNA primase subunit 2)
- NBPF15 (NBPF member 15)
- CCNA2 (cyclin A2)
